congenital alveolar dysplasia due to FGF10
Homo sapiens, GenCC gene-disease validity submissions

Identifier: MONDO:0100090

Genes (1):
- FGF10 (fibroblast growth factor 10): strong (autosomal dominant, PanelApp Australia) PMID:9916808 PMID:15654336
